Organism: Caenorhabditis elegans
Source: Gene Ontology annotations
Aspect: biological process
Evidence codes: IBA biological aspect of ancestor; IGI genetic interaction; IMP mutant phenotype

Genes annotated directly (19):
- bar-1 (Beta-catenin/armadillo-related protein 1): involved in, IMP PMID:11560894; IMP PMID:15935762
- bus-1 (Acyltransferase): involved in, IMP PMID:19035336
- bus-18 (Lysophosphatidylinositol acyltransferase 10): involved in, IMP PMID:19035336
- cogc-1 (Conserved oligomeric Golgi complex subunit 1): involved in, IMP PMID:16354716
- dgn-1 (Dystroglycan 1): involved in, IMP PMID:16611689; IBA
- dgn-2 (Peptidase S72 domain-containing protein): involved in, IBA
- eff-1 (Protein kinase domain-containing protein): involved in, IMP PMID:11879640; IMP PMID:15341747
- erm-1 (Moesin/ezrin/radixin homolog 1): involved in, IMP PMID:15177034
- lin-18 (Inactive tyrosine-protein kinase RYK): involved in, IGI with lin-17 PMID:15649465; IMP PMID:15649465
- sqv-1 (UDP-glucuronate decarboxylase): involved in, IMP PMID:9927677
- sqv-2 (Beta-1,3-galactosyltransferase sqv-2): involved in, IMP PMID:9927677
- sqv-3 (Xylosylprotein 4-beta-galactosyltransferase): involved in, IMP PMID:9927677
- sqv-4 (UDP-glucose 6-dehydrogenase): involved in, IMP PMID:9927677
- sqv-5 (Chondroitin sulfate synthase sqv-5;Hexosyltransferase): involved in, IMP PMID:9927677
- sqv-6 (Xylosyltransferase sqv-6;protein xylosyltransferase): involved in, IMP PMID:9927677
- sqv-7 (UDP-sugar transporter sqv-7): involved in, IMP PMID:9927677
- sqv-8 (Galactosylgalactosylxylosylprotein 3-beta-glucuronosyltransferase sqv-8): involved in, IMP PMID:9927677
- swsn-1 (SANT domain-containing protein;SWI/SNF complex subunit SMARCC2;SWIRM-assoc_1 domain-containing protein): involved in, IMP PMID:15280233
- xnp-1 (Transcriptional regulator ATRX homolog): involved in, IMP PMID:15649460

Further genes annotated to more specific terms (35):
- mab-20 (Semaphorin-2A)
- gpn-1 (GlyPicaN)
- exc-9 (Cysteine-rich protein 1)
- mrck-1 (Serine/threonine-protein kinase mrck-1;non-specific serine/threonine protein kinase)
- arx-6 (putative actin-related protein 2/3 complex subunit 4)
- C39F7.5 (BACK domain-containing protein)
- paf-2 (Platelet-activating factor acetylhydrolase homolog 2)
- arx-7 (Actin-related protein 2/3 complex subunit 5)
- gck-1 (Germinal center kinase 1;non-specific serine/threonine protein kinase)
- sdn-1 (Syndecan;putative syndecan)
- mig-5 (Segment polarity protein dishevelled homolog mig-5)
- arx-4 (putative actin-related protein 2/3 complex subunit 2)
- magu-2 (MAGUK p55 subfamily member 5)
- exc-6 (Excretory canal abnormal protein 6)
- arx-5 (putative actin-related protein 2/3 complex subunit 3)
- kal-1 (WAP-type 'four-disulfide core)
- ccm-3 (Programmed cell death protein 10 homolog)
- vang-1 (Vang-like protein)
- efn-4 (Ephrin-4)
- dsh-2 (DiSHevelled related)
- dsh-1 (DiSHevelled related)
- rsf-1 (Ras association domain-containing protein 1 homolog)
- gck-3 (Germinal center kinase 3)
- vha-16 (V-type proton ATPase subunit)
- vab-1 (Ephrin receptor 1)
- arx-1 (Actin-related protein 3)
- rig-6 (Contactin rig-6)
- wsp-1 (CRIB domain-containing protein)
- cdc-42 (Cell division control protein 42 homolog)
- apx-1 (Anterior pharynx in excess protein 1;Delta-like protein;EGF-like domain-containing protein)
- cdh-1 (Cadherin domain-containing protein)
- arx-2 (Actin-related protein 2)
- vab-23 (C4H2-type domain-containing protein)
- cdh-3 (Cadherin-3)
- alr-1 (Homeobox ARX homolog alr-1)

GO term: morphogenesis of an epithelium
The process in which the anatomical structures of epithelia are generated and organized. An epithelium consists of closely packed cells arranged in one or more layers, that covers the outer surfaces of the body or lines any internal cavity or tube.
Identifier: GO:0002009
Synonyms: epithelium morphogenesis
Parent terms: is a tissue morphogenesis; part of epithelium development
Child terms with annotated genes: morphogenesis of a polarized epithelium (3); morphogenesis of an epithelial sheet (1); morphogenesis of embryonic epithelium (15); epidermis morphogenesis (8); epithelial tube morphogenesis (8); morphogenesis of a branching epithelium (2)
